TAL1 (Saccharomyces cerevisiae): relations recorded in curated interaction databases

TAL1 interacts with ADH1 (IntAct) [PMID 16284124]; CYC1 (IntAct) [PMID 16284124]; ENO1 (IntAct) [PMID 16284124]; ENO2 (IntAct) [PMID 16284124]; ESS1 (IntAct/BioGRID) [PMID 16606443]; FPR1 (IntAct) [PMID 16284124]; LEU1 (IntAct) [PMID 16284124]; NAB2 (BioGRID) [PMID 19840948]; OLA1 (IntAct) [PMID 16284124]; PAB1 (IntAct) [PMID 16284124]; PGK1 (IntAct) [PMID 16284124]; RPL13A (IntAct) [PMID 16284124]; RPL5 (IntAct) [PMID 16284124]; RPN1 (IntAct/BioGRID) [PMID 16284124, 18757749]; RPN2 (IntAct) [PMID 16284124]; RPS2 (IntAct) [PMID 16284124]; RPS27A (IntAct) [PMID 16284124]; SEM1 (IntAct) [PMID 16284124]; SSA1 (IntAct) [PMID 16284124, 16429126, 19536198]; SSA2 (IntAct) [PMID 16284124, 19536198]; TIF1 (IntAct) [PMID 16284124]; TOM1 (BioGRID) [PMID 27552055].